# Venular endothelial cell, Skin

Organism: Homo sapiens
Source: CellMarker 2.0
Tissue: Skin
Condition: normal

Marker genes (2):
- CD93 (CD93 molecule): experiment (PMID 33053333)
- SELE (selectin E): experiment (PMID 33053333)

Papers: Second-Strand Synthesis-Based Massively Parallel scRNA-Seq Reveals Cellular States and Molecular Features of Human Inflammatory Skin Pathologies. Immunity 2020 (PMID 33053333)
